LECT2 (Homo sapiens): relations recorded in curated interaction databases

LECT2 interacts with AKAP11 (BioGRID) [PMID 33961781]; ARMC8 (BioGRID) [PMID 33961781]; CSPG4 (BioGRID) [PMID 33961781]; DICER1 (BioGRID) [PMID 33961781]; FREM2 (BioGRID) [PMID 33961781]; GID4 (BioGRID) [PMID 33961781]; GID8 (BioGRID) [PMID 33961781]; IGF1R (IntAct) [PMID 31585087]; ITIH2 (BioGRID) [PMID 33961781]; KIAA0232 (BioGRID) [PMID 33961781]; LRP2 (BioGRID) [PMID 33961781]; MAEA (BioGRID) [PMID 33961781]; MKLN1 (BioGRID) [PMID 33961781]; NPM1 (IntAct/BioGRID) [PMID 30021884]; PTPN1 (IntAct) [PMID 31585087]; RANBP10 (BioGRID) [PMID 33961781]; RANBP9 (BioGRID) [PMID 33961781]; RARA (BioGRID) [PMID 30021884]; RMND5A (BioGRID) [PMID 33961781]; RNF123 (BioGRID) [PMID 33961781]; RSL1D1 (IntAct/BioGRID) [PMID 30021884]; THUMPD3 (BioGRID) [PMID 33961781]; UBAC1 (BioGRID) [PMID 33961781]; WDR26 (BioGRID) [PMID 33961781]; YPEL5 (BioGRID) [PMID 33961781].
LECT2 interacts with ZMYND19 (BioGRID) [PMID 33961781].